Mustela putorius furo: curated Gene Ontology annotations (part 1 of 2)
Source: UniProt-GOA
Evidence codes: EXP inferred from experiment; IDA direct assay; IPI physical interaction; ISS sequence or structural similarity

ATP biosynthetic process (biological process, GO:0006754)
- TGFB1 (Transforming growth factor beta): involved in, ISS
- G9KT38 (TGF-beta propeptide domain-containing protein): involved in, ISS

DNA geometric change (biological process, GO:0032392)
- HMGB3 (High mobility group protein B3): involved in, ISS
- G9K4I0 (High mobility group protein B3): involved in, ISS
- LOC123387231 (High mobility group protein B3): involved in, ISS
- HMGB2 (High mobility group protein B2): involved in, ISS

DNA repair (biological process, GO:0006281)
- CHRNA4 (Neuronal acetylcholine receptor subunit alpha-4): involved in, ISS

DNA topological change (biological process, GO:0006265)
- HMGB2: involved in, ISS

G protein-coupled acetylcholine receptor signaling pathway (biological process, GO:0007213)
- CHRM1 (Muscarinic acetylcholine receptor): involved in, ISS (occurs in pinealocyte)

T cell costimulation (biological process, GO:0031295)
- CAV1 (Caveolin-1): involved in, ISS

T-helper 17 cell lineage commitment (biological process, GO:0072540)
- IL6 (Interleukin-6): involved in, ISS

acetylcholine receptor signaling pathway (biological process, GO:0095500)
- CHRNA4: involved in, ISS

adenosine metabolic process (biological process, GO:0046085)
- ACP3 (acid phosphatase): involved in, ISS

adenylate cyclase-inhibiting dopamine receptor signaling pathway (biological process, GO:0007195)
- DRD4 (D(4) dopamine receptor): involved in, ISS

behavioral response to nicotine (biological process, GO:0035095)
- CHRNA4: involved in, ISS
- CHRNB2 (Neuronal acetylcholine receptor subunit beta-2): involved in, ISS

bicarbonate transport (biological process, GO:0015701)
- CFTR (Cystic fibrosis transmembrane conductance regulator): involved in, ISS

calcineurin-mediated signaling (biological process, GO:0097720)
- G9KIA0 (Serine/threonine-protein phosphatase): involved in, ISS

cardiac epithelial to mesenchymal transition (biological process, GO:0060317)
- G9KT41 (Transforming growth factor beta-2 proprotein): involved in, ISS
- TGFB2 (Transforming growth factor beta-2 proprotein): involved in, ISS

cardiac muscle cell action potential (biological process, GO:0086001)
- KCND2 (A-type voltage-gated potassium channel KCND2): involved in, ISS

cardiac muscle cell proliferation (biological process, GO:0060038)
- G9KT41: involved in, ISS
- TGFB2: involved in, ISS

cardioblast differentiation (biological process, GO:0010002)
- G9KT41: involved in, ISS
- TGFB2: involved in, ISS

carotene catabolic process (biological process, GO:0016121)
- BCO2 (Carotenoid-cleaving dioxygenase, mitochondrial): involved in, IDA PMID:16672231

caveola assembly (biological process, GO:0070836)
- CAV2 (Caveolin-2): involved in, ISS PMID:12633858

cell adhesion (biological process, GO:0007155)
- LOC101673394 (Integrin-binding sialoprotein): involved in, ISS

cell migration (biological process, GO:0016477)
- G9KT41: involved in, ISS
- TGFB2: involved in, ISS

cell morphogenesis (biological process, GO:0000902)
- G9KT41: involved in, ISS
- TGFB2: involved in, ISS

cell-cell junction organization (biological process, GO:0045216)
- G9KT41: involved in, ISS
- TGFB2: involved in, ISS
- TGFB1: involved in, ISS
- G9KT38: involved in, ISS
- TGFB3 (Transforming growth factor beta): involved in, ISS
- G9KT42 (Transforming growth factor beta-3 proprotein): involved in, ISS

cellular response to cAMP (biological process, GO:0071320)
- CFTR: involved in, ISS

cellular response to forskolin (biological process, GO:1904322)
- CFTR: involved in, ISS

cellular response to growth factor stimulus (biological process, GO:0071363)
- LOC101673394: involved in, ISS

cellular response to hypoxia (biological process, GO:0071456)
- KCND2: involved in, ISS

cellular response to transforming growth factor beta stimulus (biological process, GO:0071560)
- TGFB1: involved in, ISS
- G9KT38: involved in, ISS

cerebral cortex development (biological process, GO:0021987)
- BTBD3 (BTB/POZ domain-containing protein 3): involved in, ISS

chloride transmembrane transport (biological process, GO:1902476)
- CFTR: involved in, ISS

chondrocyte development (biological process, GO:0002063)
- BMPR1B (Serine/threonine-protein kinase receptor): involved in, ISS

chondrocyte differentiation (biological process, GO:0002062)
- TGFB1: involved in, ISS
- G9KT38: involved in, ISS

cognition (biological process, GO:0050890)
- CHRNA4: involved in, ISS
- CHRNB2: involved in, ISS

collagen fibril organization (biological process, GO:0030199)
- G9KT41: involved in, ISS
- TGFB2: involved in, ISS

defense response to Gram-negative bacterium (biological process, GO:0050829)
- HMGB2: involved in, ISS

defense response to Gram-positive bacterium (biological process, GO:0050830)
- HMGB2: involved in, ISS

dendrite morphogenesis (biological process, GO:0048813)
- BTBD3: involved in, ISS

detection of hypoxia (biological process, GO:0070483)
- TGFB3: involved in, ISS
- G9KT42: involved in, ISS

embryonic digestive tract development (biological process, GO:0048566)
- G9KT41: involved in, ISS
- TGFB2: involved in, ISS

endochondral bone morphogenesis (biological process, GO:0060350)
- BMPR1B: involved in, ISS
- BMPR2 (Bone morphogenetic protein receptor type-2): involved in, ISS

endoplasmic reticulum organization (biological process, GO:0007029)
- CAV2: involved in, ISS

entrainment of circadian clock (biological process, GO:0009649)
- CHRM1: involved in, ISS (occurs in pinealocyte)

epithelial cell differentiation (biological process, GO:0030855)
- G9KT41: acts upstream of, ISS
- TGFB2: acts upstream of, ISS

epithelial to mesenchymal transition (biological process, GO:0001837)
- G9KT41: involved in, ISS
- TGFB2: involved in, ISS
- TGFB1: involved in, ISS

extracellular matrix assembly (biological process, GO:0085029)
- TGFB1: involved in, ISS
- G9KT38: involved in, ISS

extracellular matrix organization (biological process, GO:0030198)
- LOC101673394: involved in, ISS

extrinsic apoptotic signaling pathway (biological process, GO:0097191)
- G9KT41: involved in, ISS
- TGFB2: involved in, ISS
- TGFB1: involved in, ISS
- G9KT38: involved in, ISS
- G9L1I9 (Protein AF1q): involved in, ISS

eye development (biological process, GO:0001654)
- G9KT41: involved in, ISS
- TGFB2: involved in, ISS

face morphogenesis (biological process, GO:0060325)
- TGFB3: involved in, ISS
- G9KT42: involved in, ISS

glial cell migration (biological process, GO:0008347)
- G9KT41: involved in, ISS
- TGFB2: involved in, ISS

glucose homeostasis (biological process, GO:0042593)
- IL6: involved in, ISS

hair follicle development (biological process, GO:0001942)
- G9KT41: involved in, ISS
- TGFB2: involved in, ISS

heart development (biological process, GO:0007507)
- G9KT41: involved in, ISS
- TGFB2: involved in, ISS

heart morphogenesis (biological process, GO:0003007)
- G9KT41: involved in, ISS
- TGFB2: involved in, ISS

hematopoietic progenitor cell differentiation (biological process, GO:0002244)
- TGFB1: involved in, ISS
- G9KT38: involved in, ISS

hepatocyte proliferation (biological process, GO:0072574)
- IL6: involved in, ISS

hyaloid vascular plexus regression (biological process, GO:1990384)
- DRD2 (D(2) dopamine receptor): involved in, ISS

hyaluronan catabolic process (biological process, GO:0030214)
- TGFB1: involved in, ISS
- G9KT38: involved in, ISS

inflammatory response to antigenic stimulus (biological process, GO:0002437)
- HMGB2: involved in, ISS

interleukin-6-mediated signaling pathway (biological process, GO:0070102)
- IL6: involved in, ISS

intracellular pH elevation (biological process, GO:0051454)
- CFTR: involved in, ISS

intrinsic apoptotic signaling pathway (biological process, GO:0097193)
- G9L1I9: involved in, ISS

learning (biological process, GO:0007612)
- GHSR (Growth hormone secretagogue receptor type 1): involved in, ISS

liver regeneration (biological process, GO:0097421)
- IL6: involved in, ISS

locomotory exploration behavior (biological process, GO:0035641)
- DRD4: involved in, ISS

lutein catabolic process (biological process, GO:0062172)
- BCO2: involved in, IDA PMID:21081106

lycopene catabolic process (biological process, GO:1901176)
- BCO2: involved in, IDA PMID:16672231

mRNA stabilization (biological process, GO:0048255)
- LOC101693104 (Glucagon / GIP / secretin / VIP family domain-containing protein): involved in, ISS

male meiotic nuclear division (biological process, GO:0007140)
- ASZ1 (Ankyrin repeat, SAM and basic leucine zipper domain-containing protein 1): involved in, ISS

membrane hyperpolarization (biological process, GO:0060081)
- CFTR: involved in, ISS

membrane protein intracellular domain proteolysis (biological process, GO:0031293)
- TGFB1: involved in, ISS

memory (biological process, GO:0007613)
- GHSR: involved in, ISS
- CHRNB2: involved in, ISS

mesenchyme migration (biological process, GO:0090131)
- ACTC1 (Actin, alpha cardiac muscle 1): involved in, ISS
- ACTA2 (Actin, aortic smooth muscle): involved in, ISS

microtubule cytoskeleton organization (biological process, GO:0000226)
- GAPDH (Glyceraldehyde-3-phosphate dehydrogenase): involved in, ISS

mitochondrial fission (biological process, GO:0000266)
- DNM1L (Dynamin-1-like protein): involved in, ISS

mitochondrion organization (biological process, GO:0007005)
- CAV2: involved in, ISS

multicellular organismal-level water homeostasis (biological process, GO:0050891)
- CFTR: involved in, ISS

negative regulation of DNA-templated transcription (biological process, GO:0045892)
- TGFB1: involved in, ISS
- G9KT38: involved in, ISS

negative regulation of blood vessel endothelial cell migration (biological process, GO:0043537)
- TGFB1: involved in, ISS
- G9KT38: involved in, ISS

negative regulation of cell cycle (biological process, GO:0045786)
- TGFB1: involved in, ISS
- G9KT38: involved in, ISS

negative regulation of cell growth (biological process, GO:0030308)
- G9KT41: involved in, ISS
- TGFB2: involved in, ISS
- TGFB1: involved in, ISS
- G9KT38: involved in, ISS

negative regulation of cell population proliferation (biological process, GO:0008285)
- G9KT41: involved in, ISS
- TGFB2: involved in, ISS
- TGFB1: involved in, ISS
- G9KT38: involved in, ISS
- TGFB3: involved in, ISS
- G9KT42: involved in, ISS
- TES (Testin): involved in, ISS

negative regulation of cell-cell adhesion mediated by cadherin (biological process, GO:2000048)
- TGFB1: involved in, ISS
- G9KT38: involved in, ISS

negative regulation of chondrocyte proliferation (biological process, GO:1902731)
- BMPR1B: involved in, ISS

negative regulation of endothelial cell proliferation (biological process, GO:0001937)
- CAV2: involved in, ISS

negative regulation of epithelial cell proliferation (biological process, GO:0050680)
- G9KT41: involved in, ISS
- TGFB2: involved in, ISS
- TGFB1: involved in, ISS
- G9KT38: involved in, ISS

negative regulation of fat cell differentiation (biological process, GO:0045599)
- TGFB1: involved in, ISS
- G9KT38: involved in, ISS

negative regulation of gene expression (biological process, GO:0010629)
- TGFB1: involved in, ISS
- G9KT38: involved in, ISS
- HMGB2: involved in, ISS

negative regulation of hyaluronan biosynthetic process (biological process, GO:1900126)
- TGFB1: involved in, ISS
- G9KT38: involved in, ISS

negative regulation of macrophage cytokine production (biological process, GO:0010936)
- G9KT41: involved in, ISS
- TGFB2: involved in, ISS
- TGFB1: involved in, ISS
- G9KT38: involved in, ISS
- TGFB3: involved in, ISS
- G9KT42: involved in, ISS

negative regulation of myoblast differentiation (biological process, GO:0045662)
- TGFB1: involved in, ISS
- G9KT38: involved in, ISS

negative regulation of myoblast proliferation (biological process, GO:2000818)
- MSTN (Growth/differentiation factor 8): involved in, ISS

negative regulation of satellite cell differentiation (biological process, GO:1902725)
- MSTN: involved in, ISS

negative regulation of skeletal muscle satellite cell proliferation (biological process, GO:1902723)
- MSTN: involved in, ISS

negative regulation of skeletal muscle tissue development (biological process, GO:0048642)
- TGFB1: involved in, ISS
- G9KT38: involved in, ISS

nervous system process (biological process, GO:0050877)
- CHRNA4: involved in, ISS
- CHRNB2: involved in, ISS

neuron apoptotic process (biological process, GO:0051402)
- GAPDH: involved in, ISS

nucleosome assembly (biological process, GO:0006334)
- HMGB2: involved in, ISS

obsolete vesicle docking (biological process, GO:0048278)
- CAV2: involved in, ISS PMID:12743374

odontoblast differentiation (biological process, GO:0071895)
- TGFB1: involved in, ISS

peptidyl-cysteine S-trans-nitrosylation (biological process, GO:0035606)
- GAPDH: involved in, ISS

phosphate-containing compound metabolic process (biological process, GO:0006796)
- TGFB1: involved in, ISS
- G9KT38: involved in, ISS

phototransduction, visible light (biological process, GO:0007603)
- CHRM1: involved in, ISS (occurs in pinealocyte)

positive chemotaxis (biological process, GO:0050918)
- MET (Hepatocyte growth factor receptor): involved in, ISS

positive regulation of DNA-templated transcription (biological process, GO:0045893)
- TGFB3: involved in, ISS
- G9L1I9: involved in, ISS
- G9KT42: involved in, ISS

positive regulation of ERK1 and ERK2 cascade (biological process, GO:0070374)
- TGFB1: involved in, ISS

positive regulation of SMAD protein signal transduction (biological process, GO:0060391)
- G9KT41: involved in, ISS
- TGFB2: involved in, ISS
- TGFB1: involved in, ISS
- G9KT38: involved in, ISS

positive regulation of T-helper 1 cell cytokine production (biological process, GO:2000556)
- IL1B (Interleukin-1 beta): involved in, ISS

positive regulation of adenosine receptor signaling pathway (biological process, GO:0060168)
- ACP3: involved in, ISS

positive regulation of apoptotic process (biological process, GO:0043065)
- G9L1I9: involved in, ISS

positive regulation of autophagy (biological process, GO:0010508)
- IFNG (Interferon gamma): involved in, ISS

positive regulation of blood vessel endothelial cell migration (biological process, GO:0043536)
- TGFB1: involved in, ISS
- G9KT38: involved in, ISS

positive regulation of canonical NF-kappaB signal transduction (biological process, GO:0043123)
- GAPDH: involved in, ISS

positive regulation of cardioblast differentiation (biological process, GO:0051891)
- G9KT41: involved in, ISS
- TGFB2: involved in, ISS

positive regulation of cartilage development (biological process, GO:0061036)
- BMPR1B: involved in, ISS
- BMPR2: involved in, ISS

positive regulation of cell adhesion mediated by integrin (biological process, GO:0033630)
- G9KT41: involved in, ISS
- TGFB2: involved in, ISS

positive regulation of cell migration (biological process, GO:0030335)
- TGFB1: involved in, ISS
- G9KT38: involved in, ISS

positive regulation of cell population proliferation (biological process, GO:0008284)
- G9KT41: involved in, ISS
- TGFB2: involved in, ISS
- TGFB1: involved in, ISS
- G9KT38: involved in, ISS
- TGFB3: involved in, ISS
- G9KT42: involved in, ISS

positive regulation of chemotaxis (biological process, GO:0050921)
- TGFB1: involved in, ISS
- G9KT38: involved in, ISS

positive regulation of cholesterol efflux (biological process, GO:0010875)
- APOA1 (Apolipoprotein A-I): involved in, ISS

positive regulation of collagen biosynthetic process (biological process, GO:0032967)
- TGFB1: involved in, ISS
- G9KT38: involved in, ISS
- TGFB3: involved in, ISS
- G9KT42: involved in, ISS

positive regulation of dopamine receptor signaling pathway (biological process, GO:0060161)
- CAV2: involved in, ISS PMID:15569306

positive regulation of endothelial cell chemotaxis (biological process, GO:2001028)
- MET: involved in, ISS

positive regulation of epidermal growth factor receptor signaling pathway (biological process, GO:0045742)
- TGFB1: acts upstream of, ISS
- G9KT38: acts upstream of, ISS

positive regulation of epithelial cell migration (biological process, GO:0010634)
- G9KT41: involved in, ISS
- TGFB2: involved in, ISS

positive regulation of epithelial to mesenchymal transition (biological process, GO:0010718)
- G9KT41: involved in, ISS
- TGFB2: involved in, ISS
- TGFB1: involved in, ISS
- G9KT38: involved in, ISS
- TGFB3: involved in, ISS
- G9KT42: involved in, ISS

positive regulation of fibroblast migration (biological process, GO:0010763)
- TGFB1: involved in, ISS
- G9KT38: involved in, ISS

positive regulation of gene expression (biological process, GO:0010628)
- HMGB2: involved in, ISS
- ACTC1: involved in, ISS (has input UniProtKB:E1C3A6)
- ACTA2: involved in, ISS (has input UniProtKB:E1C3A6)

positive regulation of heart contraction (biological process, GO:0045823)
- G9KT41: involved in, ISS
- TGFB2: involved in, ISS

positive regulation of integrin biosynthetic process (biological process, GO:0045726)
- G9KT41: acts upstream of, ISS
- TGFB2: acts upstream of, ISS

positive regulation of interleukin-17 production (biological process, GO:0032740)
- TGFB1: involved in, ISS
- G9KT38: involved in, ISS

positive regulation of isotype switching to IgA isotypes (biological process, GO:0048298)
- TGFB1: involved in, ISS
- G9KT38: involved in, ISS

positive regulation of microglia differentiation (biological process, GO:0014008)
- TGFB1: involved in, ISS

positive regulation of mitochondrial depolarization (biological process, GO:0051901)
- G9L1I9: involved in, ISS

positive regulation of neuron apoptotic process (biological process, GO:0043525)
- G9KT41: involved in, ISS
- TGFB2: involved in, ISS

positive regulation of phagocytosis (biological process, GO:0050766)
- APOA1: involved in, ISS

positive regulation of phosphatidylinositol 3-kinase/protein kinase B signal transduction (biological process, GO:0051897)
- G9KT41: involved in, ISS
- TGFB2: involved in, ISS

positive regulation of phospholipid efflux (biological process, GO:1902995)
- APOA1: involved in, ISS

positive regulation of protein import into nucleus (biological process, GO:0042307)
- TGFB1: involved in, ISS
- G9KT38: involved in, ISS

positive regulation of protein metabolic process (biological process, GO:0051247)
- TGFB1: involved in, ISS
- G9KT38: involved in, ISS

positive regulation of protein secretion (biological process, GO:0050714)
- G9KT41: involved in, ISS
- TGFB2: involved in, ISS

positive regulation of protein-containing complex assembly (biological process, GO:0031334)
- TGFB1: involved in, ISS
- G9KT38: involved in, ISS

positive regulation of receptor signaling pathway via STAT (biological process, GO:1904894)
- IL6: involved in, ISS

positive regulation of release of cytochrome c from mitochondria (biological process, GO:0090200)
- G9L1I9: involved in, ISS

positive regulation of stress-activated MAPK cascade (biological process, GO:0032874)
- G9KT41: involved in, ISS
- TGFB2: involved in, ISS

positive regulation of superoxide anion generation (biological process, GO:0032930)
- TGFB1: involved in, ISS
- G9KT38: involved in, ISS

positive regulation of timing of catagen (biological process, GO:0051795)
- G9KT41: involved in, ISS
- TGFB2: involved in, ISS

positive regulation of transcription by RNA polymerase II (biological process, GO:0045944)
- TGFB1: involved in, ISS
- G9KT38: involved in, ISS

positive regulation of type I interferon production (biological process, GO:0032481)
- GAPDH: involved in, ISS

positive regulation of type II interferon production (biological process, GO:0032729)
- IL1B: involved in, ISS

potassium ion transmembrane transport (biological process, GO:0071805)
- KCNK2 (Potassium channel domain-containing protein): involved in, ISS
- KCNA4 (Potassium voltage-gated channel subfamily A member 4): involved in, ISS
- KCNA5 (Potassium voltage-gated channel subfamily A member 5): involved in, ISS
- KCND2: involved in, ISS

prolactin secretion (biological process, GO:0070459)
- LOC101693104: involved in, ISS

protein folding (biological process, GO:0006457)
- PPIB (Peptidyl-prolyl cis-trans isomerase): involved in, ISS
- M1ELC2 (Cartilage-associated protein): involved in, ISS

protein stabilization (biological process, GO:0050821)
- APOA1: involved in, ISS
- GAPDH: involved in, ISS

proteoglycan biosynthetic process (biological process, GO:0030166)
- BMPR1B: involved in, ISS
- BMPR2: involved in, ISS

receptor catabolic process (biological process, GO:0032801)
- TGFB1: involved in, ISS
- G9KT38: involved in, ISS

receptor internalization (biological process, GO:0031623)
- CAV1: involved in, ISS

regulation of cell population proliferation (biological process, GO:0042127)
- G9KT41: involved in, ISS
- TGFB2: involved in, ISS

regulation of circadian rhythm (biological process, GO:0042752)
- DRD4: involved in, ISS

regulation of defecation (biological process, GO:2000292)
- DRD2: involved in, ISS
- GHSR: involved in, ISS

regulation of glucagon secretion (biological process, GO:0070092)
- IL6: involved in, ISS

regulation of insulin secretion (biological process, GO:0050796)
- IL6: involved in, ISS

regulation of neurogenesis (biological process, GO:0050767)
- HMGB2: involved in, ISS

regulation of potassium ion transmembrane transport (biological process, GO:1901379)
- Kcnip2 (A-type potassium channel modulatory protein KCNIP2): involved in, ISS

regulation of sensory perception of pain (biological process, GO:0051930)
- ACP3: involved in, ISS (part of detection of temperature stimulus involved in sensory perception of pain)
